GO term: negative regulation of chondrocyte development
Species: Macaca mulatta
Database: Gene Ontology annotations
Description: Any process that decreases the rate, frequency, or extent of the process whose specific outcome is the progression of a chondrocyte over time, from its commitment to its mature state. Chondrocyte development does not include the steps involved in committing a chondroblast to a chondrocyte fate.
Identifier: GO:0061182
Parent terms: is a negative regulation of cell development; is a negative regulation of chondrocyte differentiation; is a regulation of chondrocyte development
Regulates: negatively regulates chondrocyte development
Aspect: biological process
Evidence codes: IBA biological aspect of ancestor

Genes annotated directly (2):
- RFLNB (refilin B): involved in, IBA
- RFLNA (refilin A): involved in, IBA
